Disease: white sponge nevus
Species: Xenopus tropicalis
Database: Alliance of Genome Resources disease annotations
Description: A skin disease characterized by a defect in the normal process of keratinization of the mucosa.
Identifier: DOID:0050448
Synonyms: hereditary mucosal leukokeratoses; hereditary mucosal leukokeratosis; white sponge nevus of Cannon
Parent terms: is a Genetic Skin Diseases
Child terms with annotated genes: white sponge nevus 1 (8); white sponge nevus 2 (2)
Evidence codes: IEA electronic annotation

Associated genes (9):
- krt78.2 (keratin 78, gene 2): implicated via orthology, IEA based on Krt4 (Mmu)
- krt15 (keratin 15, gene 1): implicated via orthology, IEA based on Krt13 (Mmu)
- krt78.5 (keratin 78, gene 5): implicated via orthology, IEA based on Krt4 (Mmu)
- krt78.6 (keratin 78, gene 6): implicated via orthology, IEA based on Krt4 (Mmu)
- krt78.7 (keratin 78, gene 7): implicated via orthology, IEA based on Krt4 (Mmu)
- krt15.2 (keratin 15, type I gene 2): implicated via orthology, IEA based on Krt13 (Mmu)
- krt78 (keratin 78, gene 1): implicated via orthology, IEA based on Krt4 (Mmu)
- LOC105946148 (keratin, type II cytoskeletal I): implicated via orthology, IEA based on Krt4 (Mmu)
- krt78.9 (keratin 78, gene 9): implicated via orthology, IEA based on Krt4 (Mmu)

Further genes annotated to more specific terms (1):
krt78.4
